Regulator: mmu-miR-214-5p
Species: Mus musculus
Database: RegNetwork

Targets (11):
- Actn4 (actinin alpha 4)
- Arf5 (ARF GTPase 5)
- C1ql2 (complement component 1, q subcomponent-like 2)
- Col23a1 (collagen, type XXIII, alpha 1)
- Erg28 (ergosterol biosynthesis 28)
- Naga (N-acetyl galactosaminidase, alpha)
- Pomgnt1 (protein O-linked mannose beta 1,2-N-acetylglucosaminyltransferase)
- Ppp1r12c (protein phosphatase 1, regulatory subunit 12C)
- Twist1 (twist basic helix-loop-helix transcription factor 1)
- Wasl (WASP like actin nucleation promoting factor)
- Zbtb4 (zinc finger and BTB domain containing 4)
